Organism: Homo sapiens
Source: Gene Ontology annotations
Aspect: molecular function
Evidence codes: IBA biological aspect of ancestor; IDA direct assay; IEA electronic annotation

Genes annotated directly (2):
- IDI1: enables, IDA PMID:8806705; IDA (part of cholesterol biosynthetic process; has input isopentenyl diphosphate(3-); has output prenyl diphosphate(3-)) PMID:8806705; IEA; IBA
- IDI2: enables, IDA PMID:17202134; IEA; IBA

GO term: isopentenyl-diphosphate delta-isomerase activity
Catalysis of the reaction: isopentenyl diphosphate = dimethylallyl diphosphate.
Identifier: GO:0004452
Synonyms: isopentenyl-diphosphate D-isomerase activity
Parent terms: is a intramolecular oxidoreductase activity, transposing C=C bonds
